RNA5-8SP3 (Homo sapiens): relations recorded in curated interaction databases

RNA5-8SP3 interacts with RIGI (BioGRID) [PMID 32513696].